Organism: Gallus gallus
Source: miEAA, miRBase Seed family mature

microRNAs (2):
- gga-miR-100-3p
- gga-miR-1726

microRNA set: AGCUUGU
